# maintenance of animal organ identity

Organism: Mus musculus
Source: Gene Ontology annotations
Aspect: biological process
Evidence codes: IEA electronic annotation; IMP mutant phenotype; ISO sequence orthology; ISS sequence or structural similarity

The process in which the identity of an animal organ is maintained. Identity is considered to be the aggregate of characteristics by which a structure is recognized.

Genes annotated directly (5):
- Adgrv1 (adhesion G protein-coupled receptor V1): involved in, ISO
- Iqcb1 (IQ calmodulin-binding motif containing 1): involved in, IEA; ISO; ISS PMID:15723066
- Nphp3 (nephronophthisis 3 (adolescent)): involved in, IMP PMID:12872122; IEA; ISO
- Pkp2 (plakophilin 2): involved in, IEA; ISO
- Ush2a (usherin): involved in, IEA; ISO

Identifier: GO:0048496
Parent terms: is a negative regulation of cell differentiation; part of animal organ development
